Organism: Mus musculus
Source: miEAA, GO Annotations indirect mature

microRNAs (12):
mmu-miR-210-3p, mmu-miR-144-3p, mmu-miR-107-3p, mmu-miR-20b-5p, mmu-miR-101b-3p, mmu-miR-17-3p, mmu-miR-101a-3p, mmu-miR-106a-5p, mmu-miR-31-5p, mmu-miR-5101, mmu-miR-199a-5p, mmu-miR-129-5p

microRNA set: negative regulation of oxidative stress-induced neuron intrinsic apoptotic signaling pathway (GO:1903377)
